# response to bile acid

Organism: Bos taurus
Source: Gene Ontology annotations
Aspect: biological process
Evidence codes: ISS sequence or structural similarity

Any process that results in a change in state or activity of a cell or an organism (in terms of movement, secretion, enzyme production, gene expression, etc.) as a result of a bile acid stimulus.

Genes annotated directly (1):
- ALAS1 (5'-aminolevulinate synthase 1): involved in, ISS

Further genes annotated to more specific terms (4):
- ABCB4 (ATP binding cassette subfamily B member 4)
- DGKQ (diacylglycerol kinase theta)
- GPBAR1 (G protein-coupled bile acid receptor 1)
- NR1H4 (nuclear receptor subfamily 1 group H member 4)

Identifier: GO:1903412
Parent terms: is a response to lipid; is a response to oxygen-containing compound
Child terms with annotated genes: cellular response to bile acid (4)
